Organism: Homo sapiens
Source: DSigDB
Evidence: PubChem bioassay activity

Targets (3):
- AR (androgen receptor): Potency 0.0019 uM; Ratio Potency (uM) 0.00535378 uM; Potency 0.006 uM
- ESR1 (estrogen receptor 1): Potency 0.1496 uM; Potency 0.4772 uM; Ratio Potency (uM) 0.64799 uM
- NR3C1 (nuclear receptor subfamily 3 group C member 1): Potency 8.4852 uM

Compound: mestanolone
